MYCN-28898695-NB1643-HUMAN-NERVE-NEUROBLASTOMA
Homo sapiens, Harmonizome dataset ChEA Transcription Factor Targets 2022

Study: PMID:28898695
Set type: transcription factor
Association: target gene-transcription factor associations from low-throughput or high-throughput transcription factor functional studies
Measurement: association by data aggregation

Genes (2174):
TIMM50, SDR39U1, CNOT8, PDHB, SPRYD3, SETMAR, SLC29A2, CROCC, STT3B, KDM4C, SOD1, SLC12A8, RAD50, SLCO5A1, SLC20A1, MRPL48, POLG, ZNHIT6, HBP1, RPL24, RPL37A, JADE1, MFF, OSBPL1A, EEA1,
DDX3X, CTH, SATB2, RBM22, SERTAD4, LDHA, PLCB4, MSL2, FAM234A, UCHL3, MAST2, YDJC, DIPK2A, B3GAT3, TESK1, MKKS, CDC16, CNPY3, UBE2C, TEAD4, ATP10D, INSL6, GREM2, RAB29, MFAP3L,
SLC25A44, RXRA, C2CD4A, RORB, RPL13, FHL2, CNTN4, RFX3, KCTD7, NACA, ADAMTS17, KANSL3, CNOT12, EMILIN1, SLC34A1, BAZ2A, YEATS4, EML2, TXNDC12, CSTF3, PFKM, PHLDA1, NDUFA9, ADAMTS19, MRPL24,
RBM18, SCNM1, NES, TFEB, LDAH, PDE4A, PTCD2, TMT1A, TMEM98, ZNF76, ALG13, HPS6, NR6A1, TMEM259, ZBTB5, HMGA1, ZNF764, IBTK, SGMS1, RIOK1, PELP1, CHRNA9, COL19A1, FOXO3, NR1D1,
SFMBT2, ITPA, ZNF749, WEE1, PMVK, UBAC1, RPL32, CBS, EIF3E, DCP1A, RMND1, TNFRSF19, UTP6, TXN, SRSF7, ANKRA2, TFR2, ERH, NYAP2, NKIRAS1, SLC6A15, ABCF3, WDR31, NME1, CD320,
TACO1, HSPA4, MTHFD2, PPIA, VPS26C, CRMP1, MED11, ATG4C, IGSF9B, WTAP, CCT5, LRFN4, WDR82, KIAA0319, ZBED5, AKAP12, TMEM43, RBBP5, WWP1, APEX1, SGCE, TMEM69, TCTA, SIRT2, OGDH,
MAGI3, PLEKHA6, L3HYPDH, ZKSCAN8, SCAF11, SPHK2, ZNF644, DIXDC1, RAB11A, SMU1, SEPTIN11, OST4, HPS5, TRIP4, MTHFD1, DYNC2H1, FAM161A, GTSE1, ELP1, TRIM41, PTCH1, ANK2, CCDC9B, RBM3, NUTM1,
TTYH3, PDSS2, FAM162A, EIF3D, POLR1B, PGM2L1, ANKRD13A, UBE2D3, MEIS2, MARCHF9, FAM163B, ANAPC7, FANCG, SSH2, STPG4, TMEM168, EEF1A1, ABR, PTPRB, POLI, RPL30, TASOR2, VPS35L, DHX40, NCOA3,
ESR2, SPATA4, APOL2, HNMT, GLRX2, RNF145, UBP1, CPPED1, UTP25, PARL, MAPRE2, DPH5, MFSD12, SHANK2, TRIM2, PSMD2, GTPBP3, ZNF140, EIF5A, BRD2, PBX3, AP4B1, ZNF518A, MRPL1, PFN1,
PPP1R37, TXNL1, RHOG, TBL1X, AGAP2, RPS19BP1, NARS1, SARS1, ESF1, MRPL19, MYH15, GAS2, MCM2, SLC6A2, DNAJB4, JUN, CYB5D1, PPP1CC, RMDN3, MTCL3, ARMC5, CCBE1, EIF3K, DNAJC1, UQCC1,
PA2G4, TCERG1, CDK4, RPL29, USPL1, CELF4, FBXO17, TFB1M, DNTTIP2, PARP1, SLC25A19, RBPMS, GTF2A1, PLAC1, RPRD2, ZNF184, KLHL42, SMC3, SF3B6, POLR1C, CCDC43, COXFA4, NUDT3, HPD, IMMT,
EXOSC8, RUNX1T1, NDUFS2, DNAJC25, CELF3, PSRC1, SRP54, SF3A3, EIF1, ZNF562, METTL21A, E2F6, ZNF827, MRPL42, SOX11, PRKCI, TBC1D22A, BMPR1A, BEND5, NDUFA11, GAST, ZC3H15, ERGIC2, ZFPM1, CCT7,
TYRO3, KIAA1586, KIF21A, MUTYH, CEP128, HOMER1, CRTC2, RSU1, ZNF451, DDX21, PSD, NHP2, SLC38A1, FBXO5, ANAPC10, NCAM1, KCMF1, SCAMP3, TTC9B, ACVR1B, RAD9B, UBE2D2, PLK3, AGTPBP1, SMARCA2,
NOP14, CYCS, DDX39B, PPIH, BCAS3, FAM43A, EIF4B, RSL24D1, TIAM1, KPNA2, HNRNPH3, AEN, VDAC1, ASPHD1, IMMP2L, EIF1AD, SLC6A12, PAN2, MFAP4, PTRH2, ATP5F1A, AP2M1, PDCD2L, RPL35A, INO80,
WDR4, GNB2, APTX, ANGPTL2, TRIM59, OXSR1, PDXK, ALS2, BUD13, RAB30, EBAG9, SLC2A4, FOXP4, ILF3, CCDC47, METTL3, NUDT6, FAM193B, CC2D2A, SERBP1, KCNH4, RNF41, ITGB1, TMA16, CLTC,
CCDC88C, RBM25, NDUFAF1, POC1A, ACOT11, WDR74, COA4, RPL36AL, NCOA6, ATM, DNAJB8, TSPAN33, RNF139, PRKCE, PCGF1, WARS2, TRIM37, CCDC86, RAP2B, ANGEL2, PACSIN3, MCFD2, ENOPH1, NOLC1, EIF4EBP1,
TRIM16, PRKACB, DGLUCY, ANKRD40, EBF1, CHODL, TNFAIP2, ZFYVE27, UBAP2, PGAP4, KAZN, YBX1, PILRB, ABLIM1, TMEM97, DACH1, IFT38, PNPO, NIFK, FLAD1, TPRKB, RPL23A, FASTKD4, SLC2A4RG, CAMK2B,
MRPL30, PRCC, ADPRHL1, EIF2B1, SPIDR, PIGW, PIK3IP1, PGAP1, TRIB3, PRKAB2, TNFRSF10B, TBCB, EFNA5, CNOT4, ZBTB35, URGCP, INTS9, PPP1R9B, ZNF391, COX18, MAGI2, ADAM15, NR2C1, PRRT4, GPRIN3,
AP1G1, RABL3, COMMD1, NUP35, RBPJ, MPLKIP, MRM1, NDUFAF2, DRG2, RAB11FIP5, CCAR1, TRAPPC9, UQCC3, TMEM106B, FBXO22, POLR3B, LIX1, EME1, RSL1D1, SLC25A40, TP53, NANP, CIT, SRD5A3, HOXC4,
VIP, TP53RK, BCS1L, ZNF292, HSP90AB1, ELAVL2, RPS19, NME4, SSC4D, ARID1B, FKBP15, DCPH1, PLXDC1, UNK, TFPT, ADAM22, SVOPL, UCKL1, WDR33, ALOXE3, TNPO3, RIC3, SLC10A4, PPARGC1A, MRGBP,
ZMYND12, TBCC, ATP2C1, FAF1, PANK3, RPS8, CCDC61, GSPT1, RALY, ESRRA, PDIA4, OGG1, OTUD7B, SLC35B1, KMT2A, ZEB2, SKIDA1, HLX, ENAH, ADCK1, G3BP1, HNRNPA1L2, PPP4R3B, SCN9A, CLK2,
SHF, NFX1, STMP1, PIK3CA, ARHGEF1, SLC1A2, COA6, CHRNA2, SLIRP, HEMK2, USP5, M6PR, CDK12, SSUH2, HELQ, RPS14, THADA, USP36, NUP62, ZNF8, LRCH4, TSACC, RTN4, ANKRD52, MTR,
MTREX, GEMIN8, WDR75, SLC12A9, NUMA1, NUP205, MED1, COX16, SHD, ATP5MC2, TATDN1, WNK1, OGFOD1, IGF2BP3, RFPL2, SCLT1, DSTYK, HEY1, TMEM243, ZFHX3, AGBL5, GPX1, RNF149, UBE2S, MTFP1,
ZNF444, POLR3G, DDX17, DEPDC5, AFMID, ATF6, ZNF461, ATG16L2, SPPL2B, MDC1, ZNF335, ZKSCAN2, FBXW7, COIL, RBM19, TOR1A, CDK20, RND2, TTI2, SPTSSB, TBC1D16, TTLL9, CDC42BPA, RNH1, NRL,
SPOP, CAND1, CHEK1, SOX4, USP32, ACVR1, CDO1, CDK5RAP1, WASF1, ATP6V0E2, FAM227B, BOLA1, FTL, CYREN, LPAR3, RPL10, ARF6, OFD1, DYRK3, FAM3C, EGFR, CLPB, NEK3, DCAF13, BATF3,
LTA4H, BSG, RRM1, NUFIP1, COQ8B, GGH, PNO1, PARPBP, ZNF141, HMGCS1, CREB5, YLPM1, METAP2, FAM117B, CNRIP1, CRB1, STX2, PHF10, LITAF, CENPF, TIPARP, CCDC112, RPS11, CZIB, TIMM22,
FBXW8, LMCD1, KLHDC3, TMEM14C, CSDE1, RAB10, CHD2, FEM1B, SLC25A38, DIMT1, SEC11C, CNNM1, ZNF782, SEC23B, RPL7L1, THSD7A, NOL7, UPF2, CUTA, ZNF354C, KIAA1614, CKS2, TRIM9, NOL6, MDH1,
WBP2, ALDH7A1, TRAF5, RSRC1, SNRPB, EIF3G, DUSP4, SETD6, FAM20C, ZCWPW1, MBLAC1, RANBP2, INTS4, ZNF614, ABCC4, UBAP1, RPP14, NQO1, SLC44A1, EYA1, USO1, EIF2B3, S100A2, LIN54, SLC2A13,
OGFOD2, TELO2, POPDC2, UIMC1, COXFA4L2, GGA1, NADK2, TGS1, NUP54, ZNF121, CITED2, IRF2BP2, PGM2, KIFBP, DIABLO, NIF3L1, ZNF358, FOXJ3, QTRT1, ANO6, SAE1, FAM135A, CUBN, SNTG1, UBE2N,
GALNT7, MZT2B, FGFBP3, SPIN3, CENPU, PPP2R3C, NEURL4, SFI1, ABCC10, RSBN1, STAG3, ZNF350, RAB27A, DLAT, RBM4B, HSPA8, WDR35, AGTR1, IPMK, PDIA5, NBPF9, SLC1A5, ZMYM2, TBC1D2, BTBD2,
RAP2A, KCNJ8, TMEM268, CDK5RAP2, CUL4B, INHBE, HMGN4, SRSF6, PRDM8, LGALS13, TNFSF13B, SRP19, CLIC4, TOX2, GGT1, ATXN2, LARP4, PTPA, NBEA, LRRC49, TFAM, UBA1, INSRR, PYROXD1, RFX5,
RXYLT1, TSLIG3B, ATXN3, PAK1IP1, DNAJC6, DMAP1, CARNMT1, PPM1L, TAF12, RTTN, SCFD2, ZNF429, FKBP1B, OPA1, EZH1, SYNCRIP, CYTH1, GFM2, PARM1, ZBTB45, EARS2, RPS20, SELENOH, RPA3, DDN,
MAEA, ATF4, CDX1, SDAD1, ZSCAN2, WNT2B, TGFB2, ADAMTSL2, ZNF789, GSTA4, TMEM167B, NRG2, IGF2BP1, CSRNP3, SLC29A1, TRIQK, CCDC106, NAGK, ESCO1, MTRR, COX5B, TDRD3, IREB2, TXNRD1, GABBR1,
TRMO, ADGRB3, VSNL1, TBPL1, E2F5, PPAT, RBM12B, FJX1, AHCYL2, ATP6V1A, IARS1, CCT3, BAZ1B, KIFC1, DHX36, ZC3HAV1, SMARCD2, IGFBP5, ABCA1, CENPP, CDC7, HNRNPUL1, LMO1, AP3M2, DDIT3,
LSMEM1, SF3A2, PDXP, THG1L, MYCBP2, HECTD2, URI1, CCL15, IL4I1, HELLS, ARPC5L, RND3, PNN, NLE1, POFUT3, DENND2B, NAP1L1, MLH1, AMD1, AMPD2, MYO19, TATDN3, PIGM, NUDCD2, CLVS2,
PPRC1, ATF3, LENG8, WDR43, SNAPC3, ATL2, ABCF2, SNRNP35, KCNJ6, RSPH6A, DPAGT1, ATP1A3, INTS5, TRAPPC6A, MMACHC, DUSP26, SUPV3L1, EPHX2, NUCKS1, NTRK2, RPS27A, CCAR2, AIMP2, ZNF598, ANP32E,
NUF2, POLR3K, LNPK, SMAD7, ZNF692, TTC39A, KPNA4, UBR2, CCT6B, LETM2, UTP11, NOCT, PHOX2A, CCDC124, THUMPD1, ADSL, FGF14, PRPSAP1, MCM7, PRRC2B, CDKN2D, SLC22A4, ZCCHC3, CALD1, SEPTIN9,
ARMC8, SNX12, TMEM248, PDCD11, REV3L, KRT17, MOB4, MAT2B, DPP9, CSTF2T, SRRM2, DOK6, MTERF1, CCNG2, PMS1, SLC43A1, HSF2BP, PNISR, RIMBP2, RCL1, ANKS6, C1GALT1, CHFR, MTF2, PHF14,
PSIP1, RBM14-RBM4, ABCA12, SLC19A2, WDR46, CABLES1, HSPD1, GPHN, SUGT1, KIAA0586, RIPOR3, TMEM102, UHRF2, PLXNA2, ATRNL1, HNRNPA3, UQCR11, KDM3A, EXOSC5, GNL1, CRPPA, NFIA, TRIOBP, RPS6KA5, GOLIM4,
RPL6, MAP4, SLC16A1, EXOC4, NBAS, ADGRF3, BANP, ING5, UBR5, PTMA, ZNF814, EEF1A2, ETS2, SPTBN1, HIVEP1, NEFM, IGSF9, ANG, RPL10A, SNRNP70, PCNT, CTU1, TGIF1, PLEKHG2, TSPAN5,
MLEC, SIRAL2, TRMT13, RPS26, AKNA, RPL22L1, ACBD6, PER2, CORO1C, EIF2B4, LARP1, GPER1, RAD17, TNPO2, NUP88, TMEM128, GAPDH, GLB1L3, COPS4, CISD2, NANS, PSMC2, KIF6, DHX16, SNRPA1,
CDC25A, CEP170, NGRN, ZC3H10, ADK, CELSR3, KCTD5, EIF2S1, CCDC57, SGTA, SLC25A28, FANCC, TRAPPC8, INTS14, GADD45G, SNF8, LARS2, WDSUB1, EIF3M, ZNF212, CBFA2T2, EMG1, ZNF579, CCT8, CLIP1,
TAP2, DAB2IP, NUDCD3, PRCP, RPUSD2, LSG1, NUP42, TUFM, LMO3, MRPL35, SNRPF, NFE2L1, DENND4C, TOMM5, RPS6KA2, BUD23, AMOTL1, MARVELD1, ABCC12, GRWD1, PAICS, NUDT5, MAPKAP1, KLF5, PDCL3,
LRRC58, RCOR3, RBM15, GABARAPL2, GALK2, MAD2L1BP, XRCC5, FMC1-LUC7L2, PRG2, METRNL, SEPTIN6, YWHAE, EIF5A2, NOP2, THOC5, MAB21L2, OSGEPL1, ZBTB40, HES7, JOSD2, PIGL, KANSL2, PPIP5K2, HSPBAP1, ZNF268,
TMED1, GTF2IRD1, MEOX2, ZZZ3, FARSB, ARFIP2, ZCCHC7, HAGH, ZNF195, LRP8, ADNP, EEF1AKMT3, PDE12, ZNF628, UBE2Q1, RIDA, BUD31, ZDHHC14, MAD2L1, DNASE2, UBE3B, DNLZ, ACHE, PLD5, ACOX1,
CIART, NXT1, ANGEL1, RBFOX2, WDCP, SBNO1, CRKL, MLLT11, PCBP2, MAP3K14, LDB2, TBC1D23, NAPEPLD, KBTBD6, RELN, EXOSC2, LOX, STAT3, GTPBP1, RAPGEF4, SLC25A45, SPAG9, PPEF1, SLC39A8, SREBF2,
SMIM30, ESYT1, SNRPE, BAHD1, UBOX5, MED28, DHX8, SF3B5, CCDC138, KDM4B, SNU13, CDIP1, EXOSC9, KRT19, RPL12, ST7, ALG10, STAG2, NBPF15, COX7A2, FAM216A, CCDC15, TMEM119, RARS1, ZNF460,
KSR1, TOMM20, CMSS1, CBR1, RTF1, WDR26, MRPS18B, UTP18, DARS1, SCRT2, SGCG, MAP3K5, NOL10, WDR12, GNL3, MCF2L, RSRC2, PRMT1, OBI1, GPC6, TCF4, TDG, RPL19, MITF, SEC61G,
GALNT14, ZCCHC8, ANKRD28, DHDDS, NEMF, MFSD6, MAPK4, STARD4, PXN, CTBP2, DNAJA2, LHX9, COX6C, CCT2, IFRD1, FRMD5, ZFAND5, RASAL2, PLSCR1, SLC33A1, GK5, FHIT, COLGALT1, VPS33A, DDX59,
FOXK2, TUT4, ZNF284, HSPA4L, ANKRD50, TENM3, HIVEP2, CAST, CCDC191, PGBD4, BNIP1, ATF1, NUP153, SEC14L1, GPR19, POLR1A, GFRA3, ILF2, AKR1B1, PPP2R1B, RNF216, CERKL, GTF3C2, BTAF1, LRPPRC,
CDKL3, DMAC1, DNAAF5, BRWD1, PMM2, MEPCE, KPNA3, VPS72, ZNF148, ANAPC13, CTSA, HNRNPD, AVIL, LONP1, MRPL44, ACLY, SIK3, P3H3, UFC1, RRP1, NDC1, ARID5B, PLAT, CACYBP, STON1,
DUS2, MSTO1, ZNF529, TRAPPC6B, CLN3, S100PBP, KNL1, SAYSD1, BLOC1S6, RITA1, MTTP, RPL17, MRPL3, GNAQ, DHCR7, SPRY2, HDAC9, NAMPT, CDK13, FAM167A, PLEKHA5, ATP5MC1, LRFN2, NFXL1, GATB,
DDX5, PDE3A, POLR3D, CSNK1A1, PCDH10, SDC1, RAE1, SARM1, PSMC4, TBC1D15, BRIX1, HES1, SOX7, EIF2B5, ECSIT, N4BP3, RBM17, PDGFRA, TOB2, ARMC7, FEV, MRPS21, AQP1, METTL1, NARS2,
ALKBH2, TLCD4, SPRED2, SLC30A3, ING1, ZSCAN25, PLB1, HSPB1, COG8, TIPE1, PTPRN, POLR3A, XBP1, N4BP2L2, GUCY1A1, PSME3IP1, PPID, ZDHHC17, TBCE, GSTP1, CHRM2, PARVB, ATAD5, PPIL1, DCTPP1,
TIMM9, MEMO1, TMCO1, PPP6R1, RPS29, NCOR2, CD2BP2, GTF2H4, VPS37B, ICAM2, CTNNAL1, RPP40, FOXE1, FRAS1, CHMP3, HSPE1-MOB4, SPATS1, IPO13, FKBP11, KCNT2, WWOX, ENY2, UBXN8, DDX31, RRP15,
AARSD1, CEP44, ACOT7, PIP4P1, SEMA6D, TOMM34, TFAP4, DIDO1, SSPN, TBX3, FABP5, MC4R, ERP29, NRXN2, MREG, ZBTB7B, SNRPB2, NUDT9, NPHP3, PNPT1, CNIH4, ZNF574, GRIA4, P2RX6, IGFLR1,
MVB12A, ANO10, TM9SF2, NDUFS1, RMP64, LRIG3, MAGI1, RACK1, BCAR3, MCRS1, PIP4P2, WDR36, MPDU1, ITPR1, ARRDC3, PDE4B, OLA1, SPINK4, ZNF331, NPPA, SPATS2L, LRP6, CCDC13, PDE4D, HES4,
PDIA6, COX6A1, CPAP, CPNE8, IST1, DIRAS2, DDX10, TRA2B, AKAP11, RIN1, DCAF7, PLEKHH3, ZNF691, KDM2A, KDM8, MLF2, RPSA, FNBP4, CAAP1, ANKS1B, POGK, IFT56, THNSL1, ZFAT, ZNF793,
FAM217B, ZNF608, UBE2Z, ALDH18A1, CEP83, KIF2A, PIK3C2A, RARA, PRIM1, CGGBP1, SPRYD4, ZNF398, ZNF485, ZNF512, RAB33A, LRIG2, NOA1, UTP3, SHPRH, NR2F1, ZBTB6, MCC, ZNF589, ITGB8, CHCHD4,
POLL, YJU2, DCAF4, NECTIN3, BOD1, FDPS, TGDS, TM9SF4, TMEM59, NCR3LG1, COX20, GTF3C4, PAIP2, HECTD1, CELF1, MRPS33, ANLN, NUBP1, SH2B1, RAP1GAP, LDHB, CBX5, CHD1L, ZFP30, TSC22D1,
NFE2L2, SLC25A51, B4GALT3, PRDX1, NRDC, NRAS, PSMD3, EIF4A2, PPM1A, ABCB8, ZSCAN9, CHRM1, TRERF1, OXSM, SPNS1, TP53I3, STMN2, PAFAH2, VIRMA, ROR2, LRRC61, ERLIN1, ZNF587B, LIN28B, DMPK,
NELL2, TSC1, MRPS7, HCN2, TBC1D17, CEP85L, ZBTB10, ICE2, PHKG1, RPS3A, G6PC3, IPO4, MED26, CLNS1A, FBXL4, VPS45, OS9, ST8SIA1, AGPAT4, OSBPL7, TTC21B, MDM2, ZSWIM6, SRSF1, LARS1,
TARS2, AQP10, ZNF286A, WDR3, ZNF3, HSPH1, SFXN3, SLC25A10, RD3, LOXHD1, RPL4, HNRNPA2B1, GPN3, ATP5PO, ELMO1, KCNN2, RIOK2, SMARCAD1, CDRT4, SAP30, MUC1, TBX6, ATG14, NOL3, MRE11,
DNAH2, CCDC169-SOHLH2, CYP51A1, ZNF462, DNAJA3, FSCN1, KIF26B, STOX2, ITFG2, ZNF2, PIKFYVE, COPS2, UGDH, ATG12, RPS15, MRPS16, DCAKD, CYB561, GPT2, TBC1D19, TARS1, MRPS27, TAF11, JARID2, TNS1,
CAMLG, HDAC2, IPO7, LUC7L3, SLC4A8, ZNF883, ARHGDIA, RRP8, SMNDC1, NUCLEOLIN, COLEC11, MTHFD2L, ARMC1, HMGCR, PES1, C1QTNF6, TPR, MDM4, P2RY6, MBNL1, PHACTR3, GSK3A, RIC8B, SPRED1, COA7,
DDX18, MRPL17, FRA10AC1, MYL6, RPS25, HMG20A, KLF6, MBD6, UBQLN1, CLASP1, TMEM79, PSPH, GAP43, DAB1, LAMTOR2, CRLS1, LOXL3, SLC52A1, ABRACL, ASCL1, ARL6IP5, HSD17B11, TMEM131L, GPATCH4, ELAC2,
THAP9, ARL1, NAA15, MIEF1, MINDY2, B3GALNT2, RHOD, KBTBD3, TMEM101, PHIP, ZNF180, NBN, BAG1, INO80C, MPRIP, RPL9, SPTBN5, ROBO2, PFAS, PSME3, NCBP2, GMEB2, CD164, CTDSP1, KANSL1,
KCNH2, TANC1, ACACA, LSM5, BCAT1, NCAPD3, CNTNAP1, UPP2, SSRP1, ACTL6A, HEXIM1, ULK3, EEF1B2, HNRNPK, DCTD, CHD4, SOBP, MEX3C, BID, SEMA5B, HIPK1, EFCAB10, RBM45, TUT1, SURF6,
RAD23A, PAGR1, UGGT1, NAPA, GRIK2, MFAP1, TLX2, SCAMP1, EIF3B, SLC39A10, KANK4, MAP2K6, GABARAP, MAT2A, CCNB1IP1, NOP16, TXNDC9, DRG1, RPL18A, CXXC4, HSDL2, TAF5, EIF5B, LEFTY1, CEP63,
PLK1, RACGAP1, TPK1, SF3B3, COPS7A, NCAPD2, TBC1D32, MUS81, TWF2, MRPS12, TFIP11, TYW3, PSMB3, DPH1, HNRNPL, HLTF, CDC14A, LRRC8B, RUVBL1, SSBP3, REXO2, THAP7, AANAT, HCFC1R1, DUS3L,
ELP3, MRPL58, RAPSN, RPL7A, MARCHF7, PREX1, RPL26, PACRGL, NOL11, SCN8A, VPS51, RNF121, PCNX4, POLR3C, NUMBL, NECAP2, RALGDS, CNGB1, KNTC1, POGLUT2, CMTM3, FKBP7, HEATR1, METTL16, EMSY,
ANAPC16, DEFB135, SCO1, COA1, NCBP1, TNNT2, ANAPC5, PHF12, ADAT2, NSUN2, KCNQ1, MDN1, DUSP6, TMEM204, SH3PXD2A, RTN4R, RPL21, PREPL, ZMAT3, TMEM237, TLE3, ADORA2A, P3H4, BAZ1A, SMAD6,
CHEK2, NEGR1, PCYT1A, CLDN12, HSPA9, PRR5, ARL6, RBM28, ANAPC1, ZNF34, CD248, RPL27, PIK3R3, CITED1, MTMR9, CNOT2, NOP56, INTS2, RABGGTB, METAP1D, SLC25A32, SLC36A4, PKDCC, HNRNPA0, PUS10,
WNT5B, KPNB1, DDX41, MEIS1, LEPR, PRKAR1A, CCNI, ZSCAN22, RPF2, NEURL1, CRCP, ACP2, ATP6V1F, MGST3, DTNA, CYB561A3, FAM117A, CAMK2D, SLC22A8, ZMPSTE24, EFTUD2, SMIM12, SETDB1, GABPB1, TP53BP1,
TRMT2A, FOSL2, DHX35, GAS6, ITGB1BP1, GTF3C3, ORC4, EFCAB7, BEST1, MAZ, B4GALT2, CSNK1G3, FBXO31, DHX34, GALNT11, SEC23A, POLR2M, POLG2, TNRC18P2, KLF16, TOP2B, ALG3, CBLL1, DDX20, ZNF503,
DBH, ACAT1, GSE1, COQ4, ATF2, TRIB1, PDCD6IP, CFAP20, CACNA1D, SIRAL1, BAX, DNAJC2, KCNK2, NFKB1, GRXCR1, TNFRSF21, ELOVL6, SH2D6, HOXD8, TAMM41, EXTL2, TRIM67, SREK1IP1, NOP58, DRGX,
NAT10, S1PR1, SLC39A11, MRPS17, ECHDC1, RPL5, SULF2, PSMD11, PTPRG, WDR5B, SENP1, PKM, RNF34, ZNF37A, CSTF1, SLIT1, POLD2, HNRNPA1, RNF114, POU6F1, RFESD, TBC1D9, FAM13A, TRPC4AP, PPP2R2A,
DLG5, DPY19L2, PIF1, INTS10, UQCRH, XPOT, NDUFS7, ECM2, STX4, RPL3, EIF4G2, CNST, ARHGAP24, NR4A3, STRIP1, AGGF1, DDX1, ZNF548, IFT172, FYN, EGR3, METTL8, WDR89, TSLIG3A, SEC24D,
AQP6, TIMM17A, DIAPH1, CDH2, CHRM3, AHCTF1, H4C9, ESCO2, TIMM44, SLC39A1, TRMT1, EWSR1, PUM3, ZFC3H1, HNRNPH1, KLHDC8B, TNIP1, ZNF165, GORASP2, GUCD1, ZNF708, KLHL20, MTBP, BACE1, RALGAPB,
CENPM, TRMT61B, CREB3L4, TRIM46, MRPL14, TK1, SNRPD1, AASDH, ASAH1, LCORL, PCDH15, RFC4, CLASP2, PPFIBP1, CD63, ZNF829, RPL14, MEF2D, TUB, PPP1R11, ISY1-RAB43, VGF, AP2A2, SMG8, INKA2,
RBM27, SMARCE1, ALK, REPIN1, UQCRC2, XPO6, OGT, AZIN1, EYS, CACNA2D1, ANK3, ACVRL1, DPH2, MNT, DHODH, GTPBP4, ARHGAP22, POP4, TRIM7, ARL14EP, RPS7, TMEM242, STAT6, KIF15, YKT6,
NDFIP1, PAFAH1B3, TCF12, ADAR, RPL41, ABT1, USP24, HINFP, ATIC, TEF, SLC35F2, ZNF763, AKR1A1, SYNPO, NSUN4, GALNTL6, DYM, FTO, DDC, RIPPLY2, ZFAND4, TMEM117, TMEM132A, GTPBP10, SLC37A4,
BHLHE41, BCL2L13, NPL, EXOSC1, CATSPERD, LGALS3BP, SLC60A2, KHK, FANCM, SCHIP1, FCRL6, DHX33, CLN6, MYT1L, CCDC6, PTPN21, SIRT1, NFIB, CDC42EP3, CCNT1, CAPRIN1, GOPC, LIG3, TDRD9, SMC5,
IQCJ-SCHIP1, RBM39, DLX6, NOL4, HRK, RNF150, RPS24, XPO1, MYNN, RBFA, INTS3, AQR, CTIF, HUS1, GTF2F2, SPART, LDLR, FAM163A, SGIP1, FBXO36, CHCHD6, NCOA7, RIOX2, SNAI2, REXO4,
LAMB1, SEMA6A, PYROXD2, BMS1, USP3, RSPH3, MXD1, ULBP1, SNX5, RABEPK, CNTRL, EPB41, TMEM165, HOXD10, LRRC2, NOD1, SOX12, SULT1C4, GARS1, GPBAR1, P2RX7, ZNF79, CLCC1, BCLAF1, RP1L1,
NUP155, RAPGEF2, KDM2B, CHD9, PIK3R1, PWP1, ATG5, OTUD4, CILP, NDUFAF4, WDR55, MPHOSPH10, SEC31A, C2CD5, B3GNT4, ZC3H6, HACL2, GOLGA5, IFI16, TAF4B, PTPRF, BHLHE40, MAGOHB, ARL5B, PSMC6,
SECISBP2, NDUFAB1, TRMT112, MAX, PSMB6, ARF4, PHF21A, BCL11A, RPL38, NKIRAS2, NREP, ZNF181, EIF4A3, DPYSL5, EXD2, BTN3A2, TUBB2B, ELAVL4, TTC33, SLC8A1, AP5S1, RANGAP1, NHLRC2, SNRPG
